Organism: Rattus norvegicus
Source: miEAA, GO Annotations indirect mature

microRNAs (2):
rno-let-7i-5p, rno-miR-21-5p

microRNA set: positive regulation of phosphatidylserine exposure on apoptotic cell surface (GO:1905782)
